Organism: Mus musculus
Source: Gene Ontology annotations
Aspect: biological process
Evidence codes: IBA biological aspect of ancestor; IEA electronic annotation; IMP mutant phenotype; ISO sequence orthology; ISS sequence or structural similarity

Genes annotated directly (5):
- Ank3 (ankyrin 3, epithelial): involved in, ISO
- Camsap3 (calmodulin regulated spectrin-associated protein family, member 3): involved in, IMP PMID:26715742; ISS; IEA; ISO
- Ckap5 (cytoskeleton associated protein 5): involved in, IEA; IBA; ISO
- Kif2c (kinesin family member 2C): involved in, ISO
- Lmna (lamin A): involved in, IMP PMID:17631533

GO term: establishment or maintenance of microtubule cytoskeleton polarity
Any cellular process that results in the specification, formation or maintenance of polarized microtubule-based cytoskeletal structures.
Identifier: GO:0030951
Parent terms: is a microtubule cytoskeleton organization; is a establishment or maintenance of cytoskeleton polarity
